# kinases

Organism: Homo sapiens
Source: Harmonizome dataset GeneRIF Biological Term Annotations
Set type: biological term
Association: gene-biological term associations from literature-supported statements describing functions of genes
Measurement: association by literature curation

Genes (686):
ABCA1, ABCB1, ABCG2, ABL1, ABL2, ACKR3, ACTA1, ADAMTS4, ADORA2A, ADORA3, ADRA2A, ADRB1, ADRB2, AFAP1L2, AGER, AGT, AHCYL1, AK1, AK2, AKAP12, AKAP5, AKT1, AKT2, ALB, ALK,
ANGPT1, ANGPT2, APC, APOA1, APP, AR, ARHGAP1, ARHGAP32, ARHGDIB, ARHGEF2, ARRB1, ARRB2, ASB2, ASF1A, ASF1B, ATF4, ATF5, ATIC, ATM, ATMIN, ATR, AURKA, AURKB, AURKC, AXL,
AZI2, BAD, BAK1, BAX, BCAR1, BCL2, BCR, BIRC3, BMP7, BRAF, BRCA1, BRD4, BRSK2, BTK, BUB1, BUB1B, CAB39, CACNA1E, CACNA1H, CACYBP, CALCA, CALCRL, CAMKK2, CAMP, CASP3,
CASP8, CASR, CAV1, CBL, CBLB, CBX5, CCDC88A, CCL13, CCL17, CCL22, CCL24, CCL5, CCN1, CCN2, CCN3, CCND1, CCNE1, CCNY, CCR1, CD14, CD274, CD36, CD38, CD3G, CD4,
CD82, CDC25A, CDC25C, CDC37, CDC37L1, CDC42, CDC42BPA, CDC6, CDCP1, CDH1, CDH2, CDK1, CDK11A, CDK12, CDK14, CDK2, CDK4, CDK5, CDK5R1, CDK6, CDK7, CDK9, CDKL3, CDKN1A, CDKN1B,
CDKN2A, CEBPB, CFTR, CGB3, CHEK1, CHEK2, CHRM1, CHUK, CILK1, CLEC7A, CLIP1, CLK1, CLK2, CLK3, CLK4, CREB1, CREBBP, CRK, CRMP1, CRP, CSF1R, CSK, CSNK2A1, CSNK2B, CTNNB1,
CTNND1, CTSB, CTSK, CTTN, CUL5, CXCL1, CXCL12, CXCL8, CXCR1, CXCR2, CXCR3, CXCR4, CYBB, DAB1, DAPK1, DAPP1, DAXX, DCAF1, DCLRE1C, DDR1, DEFB4A, DFFA, DGKE, DGKZ, DLC1,
DLG4, DNAJC3, DOK1, DUSP1, E2F1, EDNRA, EDNRB, EGF, EGFR, EIF2A, EIF2AK4, EIF2S1, EIF4B, EIF4E, ELAVL1, ELK1, EPHA2, EPHB2, EPHB4, EPO, ERBB2, ERG, ESR1, ETV5, EWSR1,
EXOC7, EZR, F2, F3, F7, FAM107A, FAM120A, FANCD2, FAS, FBN1, FBXW7, FES, FEZ1, FGF2, FGF7, FGFR1, FGFR2, FGFR4, FLNA, FLOT1, FLOT2, FLT1, FLT3, FLT4, FN1,
FN3KRP, FOS, FOXM1, FOXO3, FRK, FSHR, FXYD1, FYN, GAB1, GAS6, GDE1, GDNF, GFPT1, GH1, GIT1, GJA1, GNAO1, GNAQ, GNB1, GOLGA2, GP6, GRB10, GRB2, GRK5, GRK6,
GSK3A, GSK3B, H1-5, H2AX, H3-4, HASPIN, HBEGF, HCK, HCN4, HGF, HGS, HIF1A, HIPK2, HNF4A, HRAS, HSD11B2, HSF1, HSP90AA1, HSP90AB1, HSPB1, HTR2C, HTR4, HTR7, HTT, ICAM1,
ID1, IFNA1, IFNA2, IFNAR1, IFNAR2, IFNB1, IGF1, IGFBP1, IK, IKBKB, IKBKE, IKBKG, IL10, IL12B, IL17F, IL17RD, IL18, IL1A, IL1B, IL23A, IL27, IL33, IL33R, IL5RA, IL6,
INPP5D, INPPL1, INSR, IP6K1, IQGAP1, IRAK1, IRAK4, IRF3, IRS1, ITFG1, ITGA2B, ITGA4, ITGA5, ITGA6, ITGAV, ITGB1, ITGB1BP1, ITGB3, ITGB4, ITK, ITSN1, JAK1, JAK2, JAKMIP1, JUN,
KAT5, KCNA2, KCND3, KCNE1, KCNH2, KCNJ1, KCNMB4, KCNQ1, KDR, KHDRBS1, KIF18B, KIF2C, KIT, KRAS, KRT8, KSR1, LATS1, LATS2, LCK, LCP2, LGALS1, LHCGR, LMTK2, LRIG1, LRP6,
LRRK2, LYN, MAD1L1, MAD2L2, MAK, MAP2K1, MAP2K2, MAP2K3, MAP3K1, MAP3K11, MAP3K15, MAP3K2, MAP3K5, MAP3K7, MAP3K8, MAP3K9, MAPK1, MAPK13, MAPK14, MAPK3, MAPK4, MAPK7, MAPK8, MAPK9, MAPKAPK2,
MAPKAPK5, MAPRE3, MAPT, MARK1, MARK3, MASTL, MAVS, MBNL1, MDM2, MERTK, MET, MKI67, MKNK1, MLKL, MMP1, MMP13, MMP2, MMP3, MMP7, MMP9, MOB2, MOK, MRE11, MTOR, MUC5AC,
MXD1, MYC, MYD88, MYH9, MYLK, MYLK4, NALCN, NCF1, NDEL1, NEDD4, NEDD4L, NEDD9, NEK1, NEK6, NEK7, NEK8, NF2, NFKB1, NLK, NME1, NME2, NME5, NONO, NOS2, NOS3,
NOTCH1, NOX4, NPHS1, NPM1, NQO1, NRG1, NTRK3, OGT, OPCML, OPRD1, OPRM1, ORC2, OSMR, OXSR1, P2RY2, P2RY4, PAK1, PAK3, PAK4, PAK5, PAXIP1, PCNA, PDCD4, PDGFRA, PDGFRB,
PDK2, PDPK1, PEA15, PEAK1, PES1, PGR, PI4KA, PI4KB, PIK3CA, PIK3CG, PIKFYVE, PIM1, PIM2, PIM3, PIN1, PKP2, PLA2G4A, PLCG1, PLD1, PLD2, PLK1, PLK3, PLK4, PML, PPA1,
PPARGC1B, PPIA, PPM1D, PPP1CC, PPP2CA, PRAG1, PRDX1, PRKAA1, PRKAA2, PRKACA, PRKAG3, PRKCA, PRKCB, PRKCD, PRKCQ, PRKCZ, PRKDC, PRKX, PRLR, PRMT5, PSAP, PSEN1, PSMA7, PSRC1, PTAFR,
PTEN, PTGS2, PTK2, PTK2B, PTK6, PTPN1, PTPN11, PTPN6, PTPRB, PTPRC, PTPRJ, PTX3, PXN, RAB11A, RAC1, RAC2, RACK1, RAD18, RAF1, RAG1, RAG2, RAMP2, RANBP9, RAP1A, RAPGEF1,
RAPGEF3, RASGRP1, RASSF1, RB1, RCAN1, RELA, RET, RGS19, RHOA, RICTOR, RIN1, RMDN3, ROCK1, ROCK2, ROR2, ROS1, RPA1, RPS6KA4, RPS6KA5, RPS6KA6, RPS6KB1, RPS6KB2, RUNX1, RUVBL1, RUVBL2,
S100A4, S100A9, SAFB, SAFB2, SBK2, SCN5A, SERPINE1, SFPQ, SGK1, SGK2, SGK3, SH2D1A, SH2D2A, SH3KBP1, SIAH1, SIK1, SIK2, SIK3, SLAMF7, SLC12A2, SLC1A7, SLC26A9, SLC3A2, SLC6A4, SLC9A3,
SLK, SNAI2, SNCA, SP1, SPAG1, SPARC, SPHK1, SRC, SRPK1, SRPK2, SSTR2, STAM, STAT3, STAT5B, STIM1, STIP1, STK10, STK11, STK24, STK26, STK3, STK38, STK38L, STK39, STK4,
STRAP, SUMO2, SUMO3, SYK, TAB1, TAC1, TACR1, TAF7, TAF9, TANK, TAOK1, TAOK2, TAX1BP3, TBC1D4, TBK1, TEC, TEK, TELO2, TFPI, TGFB1, TGM2, THPO, THY1, TIMP1, TLK1,
TLK2, TLR1, TLR2, TLR3, TLR4, TLR5, TNF, TNFRSF11A, TNFRSF6B, TNFSF10, TNFSF9, TNK2, TOP1, TOR1A, TP53, TP63, TP73, TPCN2, TPI1, TRAF3IP2, TRAF6, TRIB3, TRIM28, TRPC3, TRPC6,
TRPM6, TRPM7, TRPV4, TSSK1A, TSSK1B, TSSK2, TTBK2, TYRO3, UBASH3A, UBASH3B, UGT2B7, ULK1, UNC119, UNC5C, UNC80, VASP, VCL, VEGFA, VIM, VRK1, VRK2, VRK3, WDFY2, WEE1, WNK1,
WNK2, WNK4, WRN, WWC1, XIAP, YAP1, YBX1, YES1, YWHAQ, ZAP70, ZFP36
